Organism: Sus scrofa
Source: Gene Ontology annotations
Aspect: cellular component
Evidence codes: IEA electronic annotation; ISS sequence or structural similarity

Genes annotated directly (1):
- SOD1 (superoxide dismutase 1): located in, IEA; ISS

Genes annotated directly: located in, IEA (13):
RAB17, UHMK1, STAU2, KIF5C, ZC3H14, LRRK2, ABHD12, KIF3B, KIFC2, KIF17, FLOT2, ABHD13, KIF5B

GO term: dendrite cytoplasm
All of the contents of a dendrite, excluding the surrounding plasma membrane.
Identifier: GO:0032839
Synonyms: dendritic cytoplasm
Parent terms: is a neuron projection cytoplasm; part of dendrite
